# FOXP1 (forkhead box P1) (part 5 of 8)

Organism: Homo sapiens
Source: GTRD 20.06
Method: at least one ChIP-seq meta-cluster of the factor in the promoter, -1000 to +100 bp from the transcription start site

Bound genes, continued:
GINS3, GINS4, GIP, GIPC1, GIPC2, GIRGL, GIT1, GIT2, GJB1, GJB2, GJB6, GJC3, GK, GK5, GKAP1, GKN2, GLA, GLB1, GLB1L, GLB1L2, GLCCI1, GLCE, GLDC, GLE1, GLG1,
GLI1, GLI2, GLI3, GLI4, GLIPR1, GLIPR1L1, GLIPR1L2, GLIPR2, GLIS2, GLIS2-AS1, GLIS3, GLMN, GLMP, GLO1, GLOD4, GLOD5, GLP2R, GLRA1, GLRA2, GLRA3, GLRX, GLRX2, GLRX3, GLRX3P1, GLRX5,
GLS, GLS2, GLT8D1, GLT8D2, GLTC1, GLTP, GLTPD2, GLUD1, GLUD1P2, GLUD1P3, GLUD2, GLUL, GLYATL1, GLYATL1-AS1, GLYCTK, GLYR1, GM2A, GMCL1, GMDS, GMDS-DT, GMEB1, GMEB2, GMFB, GMFG, GMIP,
GMNN, GMPPA, GMPPB, GMPR2, GMPS, GNA11, GNA12, GNA13, GNA14-AS1, GNA15-DT, GNAI1, GNAI2, GNAI3, GNAL, GNAQ, GNAS, GNAT1, GNB1, GNB1-DT, GNB1L, GNB2, GNB3, GNB4, GNB5, GNE,
GNG11, GNG12-AS1, GNG2, GNG3, GNG4, GNG5, GNG7, GNGT2, GNL1, GNL2, GNL3, GNL3L, GNLY, GNMT, GNPAT, GNPDA1, GNPDA2, GNPNAT1, GNPTAB, GNPTG, GNRHR2, GNS, GOLGA1, GOLGA2, GOLGA3,
GOLGA4, GOLGA4-AS1, GOLGA5, GOLGA6A, GOLGA7, GOLGA8A, GOLGA8B, GOLGB1, GOLIM4, GOLM1, GOLM2, GOLPH3, GOLPH3L, GOLT1A, GOLT1B, GON4L, GON7, GOPC, GORAB, GORAB-AS1, GORASP1, GORASP2, GOSR1, GOSR2, GOT1,
GOT1-DT, GOT2, GP1BA, GP2, GPA33, GPAA1, GPALPP1, GPAM, GPANK1, GPAT3, GPAT4, GPATCH11, GPATCH2, GPATCH2L, GPATCH3, GPATCH4, GPATCH8, GPBP1, GPBP1L1, GPC1, GPC2, GPC5, GPC6, GPCPD1, GPD1L,
GPD2, GPER1, GPHN, GPHRA, GPHRB, GPI, GPKOW, GPLD1, GPM6A, GPM6B, GPN1, GPN2, GPN3, GPNMB, GPR107, GPR108, GPR132, GPR137, GPR137C, GPR139, GPR141, GPR146, GPR148, GPR149, GPR15,
GPR150, GPR155, GPR156, GPR157, GPR158, GPR160, GPR161, GPR162, GPR17, GPR174, GPR176, GPR176-DT, GPR179, GPR18, GPR180, GPR19, GPR199P, GPR21, GPR3, GPR35, GPR37L1, GPR39, GPR6, GPR63, GPR65,
GPR78, GPR82, GPR85, GPR89P, GPRASP1, GPRASP3, GPRC5A, GPRC5B, GPRC5C, GPRC5D-AS1, GPS1, GPS2, GPS2P2, GPSM1, GPSM2, GPSM3, GPT, GPT2, GPX1, GPX2, GPX3, GPX4, GPX8, GRAMD1A, GRAMD1B,
GRAMD1C, GRAMD2B, GRAMD4, GRAP2, GRB10, GRB2, GRB7, GREB1, GREB1L, GREB1L-DT, GRHL1, GRHL2, GRHL3, GRHPR, GRIA2, GRIA3, GRIA4, GRID2, GRIFIN, GRIK4, GRIN1, GRIN2A, GRIN2B, GRIN2C, GRIN3A,
GRIN3B, GRINA, GRIPAP1, GRK2, GRK3, GRK3-AS1, GRK4, GRK5, GRK6, GRM1, GRM2, GRM3, GRM7, GRM8, GRN, GRP, GRPEL1, GRPEL2, GRPR, GRSF1, GRWD1, GS1-204I12.4, GS1-278J22.2, GSAP, GSDMA,
GSDMB, GSDMD, GSDME, GSE1, GSG1L, GSK3A, GSK3B, GSK3B-DT, GSKIP, GSN, GSPT1, GSPT2, GSR, GSS, GSTA4, GSTCD, GSTK1, GSTM1, GSTM2, GSTM3, GSTM4, GSTO1, GSTO2, GSTP1, GSTZ1,
GSX1, GTF2A1, GTF2A1-AS1, GTF2A2, GTF2B, GTF2E1, GTF2E2, GTF2F1, GTF2F2, GTF2H1, GTF2H2C, GTF2H3, GTF2H4, GTF2H5, GTF2I, GTF2IP1, GTF2IP12, GTF2IP4, GTF2IP9, GTF2IRD1P1, GTF3A, GTF3C1, GTF3C2, GTF3C2-AS2, GTF3C3,
GTF3C4, GTF3C5, GTF3C6, GTPBP1, GTPBP2, GTPBP3, GTPBP4, GTPBP6, GTPBP8, GTSE1, GTSE1-DT, GTSF1, GUCA2A, GUCD1, GUCY1A2, GUCY2GP, GUF1, GUK1, GULP1, GUSB, GUSBP1, GUSBP11, GUSBP2, GUSBP5, GVINP1,
GVQW3, GXYLT1, GXYLT2, GYG1, GYS1, GZF1, GZMM, H1-0, H1-10, H1-2, H1-3, H1-4, H1-5, H1-9P, H2AC10P, H2AC11, H2AC12, H2AC13, H2AC14, H2AC15, H2AC16, H2AC17, H2AC20, H2AC21, H2AC25,
H2AC6, H2AC7, H2AC8, H2AX, H2AZ1, H2AZ2, H2AZ2-DT, H2BC10, H2BC11, H2BC12, H2BC13, H2BC14, H2BC15, H2BC16P, H2BC17, H2BC18, H2BC20P, H2BC21, H2BC26, H2BC27P, H2BC2P, H2BC3, H2BC4, H2BC5, H2BC6,
H2BC7, H2BC8, H2BC9, H3-3A, H3-3B, H3C1, H3C10, H3C11, H3C12, H3C13, H3C4, H3C6, H3C7, H3C8, H3C9P, H3P1, H3P15, H3P32, H3P34, H3P41, H3P42, H3P9, H4C1, H4C11, H4C12,
H4C13, H4C16, H4C2, H4C3, H4C4, H4C5, H4C6, H4C8, H6PD, HAAO, HABP4, HACD1, HACD2, HACD3, HACE1, HACL1, HACL2, HADH, HADHA, HADHB, HAGH, HAGLR, HAL, HAMP, HAND2-AS1,
HAO1, HAO2, HAPLN1, HAPLN2, HAPSTR1, HARBI1, HARS1, HARS2, HAS3, HASPIN, HAT1, HAUS1, HAUS2, HAUS3, HAUS4, HAUS5, HAUS5-DT, HAUS7, HAUS8, HAVCR1, HAVCR2, HAX1, HBEGF, HBP1, HBQ1,
HBS1L, HBZP1, HCAR1, HCAR3, HCCAT5, HCCS-DT, HCFC1, HCFC1-AS1, HCFC1R1, HCFC2, HCG11, HCG15, HCG18, HCG20, HCG25, HCG27, HCK, HCLS1, HCN3, HCP5, HCRTR1, HCST, HDAC1, HDAC10, HDAC11,
HDAC11-AS1, HDAC2, HDAC3, HDAC4, HDAC4-AS1, HDAC5, HDAC6, HDAC7, HDAC8, HDAC9, HDDC2, HDDC3, HDGF, HDGFL2, HDGFL3, HDHD2, HDHD3, HDHD5, HDHD5-AS1, HDIP1, HDLBP, HEATR1, HEATR3, HEATR4, HEATR5A,
HEATR5A-DT, HEATR5B, HEATR6, HEBP1, HEBP2, HECA, HECTD1, HECTD2, HECTD3, HECTD4, HECW2, HECW2-AS1, HEG1, HEIH, HELB, HELLS, HELQ, HELZ, HELZ2, HEMGN, HEMK1, HEMK2, HENMT1, HEPACAM2, HEPH,
HEPN1, HERC1, HERC2P2, HERC3, HERC4, HERC5, HERC6, HERPUD1, HERPUD2, HERPUD2-AS1, HES1, HES2, HES3, HES4, HES6, HESX1, HEXA, HEXA-AS1, HEXB, HEXD, HEXIM1, HEXIM2, HEXIM2-AS2, HEY1, HEY2,
HEY2-AS1, HFE, HGD, HGFAC, HGH1, HGS, HGSNAT, HHAT, HHATL, HHEX, HIBADH, HIBCH, HIC1, HID1, HIF1A, HIF1A-AS3, HIF1AN, HIF1AP1, HIF3A, HIGD1A, HIGD1C, HIGD2A, HIGD2B, HIKESHI, HIKESHIP2,
HILPDA, HILPDA-AS1, HINFP, HINT1, HINT2, HINT3, HIP1, HIP1R, HIPK1, HIPK1-AS1, HIPK3, HIRA, HIRIP3, HISLA, HIST1H3B, HIST1H3C, HIVEP1, HIVEP2, HIVEP3, HJURP, HJV, HK1, HK2, HK2-DT, HLA-A,
HLA-B, HLA-C, HLA-DMA, HLA-DMB, HLA-DOA, HLA-DPA1, HLA-DPB1, HLA-DQA1, HLA-DQB1, HLA-DQB1-AS1, HLA-DRA, HLA-DRB1, HLA-DRB6, HLA-E, HLA-F, HLA-F-AS1, HLA-H, HLCS, HLCS-AS1, HLF, HLTF, HLTF-AS1, HM13, HM13-IT1, HMBOX1,
HMBS, HMCES, HMCN1, HMCN2, HMG20A, HMG20B, HMGA1, HMGA2, HMGA2-AS1, HMGB1, HMGB1P12, HMGB1P5, HMGB2, HMGB3P22, HMGCL, HMGCLL1, HMGCR, HMGCS1, HMGCS2, HMGN1, HMGN1P6, HMGN1P8, HMGN2, HMGN3, HMGN3-AS1,
HMGN4, HMGN5, HMGXB3, HMGXB4, HMHB1, HMMR, HMOX1, HMOX2, HMSD, HMX2, HMX3, HNF1A, HNF1A-AS1, HNF1B, HNF4A, HNF4A-AS1, HNF4G, HNMT, HNRNPA0, HNRNPA1, HNRNPA1P49, HNRNPA2B1, HNRNPA3, HNRNPA3P12, HNRNPA3P3,
HNRNPAB, HNRNPC, HNRNPD, HNRNPDL, HNRNPF, HNRNPH1, HNRNPH2, HNRNPH3, HNRNPK, HNRNPKP2, HNRNPKP4, HNRNPL, HNRNPLL, HNRNPM, HNRNPMP2, HNRNPR, HNRNPU, HNRNPUL1, HNRNPUL2, HNRNPUL2-BSCL2, HOMER1, HOMER2, HOMER3, HOMEZ, HOOK2,
HOOK3, HOPX, HOTAIRM1, HOXA-AS3, HOXA1, HOXA10, HOXA10-HOXA9, HOXA13, HOXA3, HOXA4, HOXA5, HOXA6, HOXB-AS3, HOXB3, HOXB4, HOXB5, HOXB7, HOXB8, HOXC10, HOXC5, HOXC6, HOXC9, HOXD1, HOXD11, HOXD8,
HP, HP1BP3, HPAT5, HPCA, HPCAL1, HPCAL4, HPD, HPF1, HPN, HPR, HPS1, HPS3, HPS4, HPS5, HPS6, HPSE, HPX, HR, HRAS, HRCT1, HRG, HRH2, HRH3, HRH4, HRK,
HRNR, HROB, HS1BP3, HS1BP3-IT1, HS2ST1, HS3ST1, HS3ST2, HS3ST3A1, HS3ST5, HS6ST1, HS6ST2, hsa-mir-423, HSBP1, HSBP1L1, HSCB, HSD11B1L, HSD11B2, HSD17B1, HSD17B1-AS1, HSD17B10, HSD17B11, HSD17B12, HSD17B14, HSD17B2, HSD17B3-AS1,
HSD17B4, HSD17B6, HSD17B7, HSD17B8, HSD3B1, HSD3B7, HSD52, HSDL1, HSDL2, HSF1, HSF2, HSF2BP, HSF4, HSH2D, HSP90AA1, HSP90AA6P, HSP90AB1, HSP90AB3P, HSP90B1, HSPA13, HSPA14, HSPA1A, HSPA1B, HSPA1L, HSPA2,
HSPA2-AS1, HSPA4, HSPA4L, HSPA5, HSPA5-DT, HSPA8, HSPA9, HSPB6, HSPB8, HSPB9, HSPBAP1, HSPBAP1P1, HSPBP1, HSPD1, HSPE1, HSPE1-MOB4, HSPG2, HSPH1, HTATIP2, HTATSF1, HTD2, HTR1A, HTR1E, HTR2B, HTR3A,
HTR3B, HTR4, HTR5A, HTR6, HTR7P1, HTRA2, HTT, HTT-AS, HUNK, HUS1, HUWE1, HVCN1, HYAL2, HYAL3, HYAL4, HYCC1, HYCC2, HYDIN, HYKK, HYLS1, HYOU1, HYPK, IAH1, IARS1, IARS2,
IBA57, IBA57-DT, IBTK, ICA1, ICA1L, ICAM1, ICAM2, ICAM3, ICAM4-AS1, ICAM5, ICE1, ICE2, ICMT, ICMT-DT, ID1, ID2, ID2-AS1, ID3, IDE, IDH1, IDH1-AS1, IDH2, IDH3A, IDH3B, IDH3G,
IDI1, IDNK, IDO1, IDS, IER2, IER3, IER3IP1, IER5, IER5L, IFFO1, IFFO2, IFI16, IFI27L1, IFI27L2, IFI30, IFI35, IFI44, IFI44L, IFI6, IFIH1, IFIT1, IFIT2, IFIT3, IFIT5, IFITM1,
IFITM2, IFNAR1, IFNAR2, IFNB1, IFNG-AS1, IFNGR1, IFNLR1, IFNW1, IFNWP19, IFRD1, IFRD2, IFT122, IFT140, IFT172, IFT20, IFT22, IFT25, IFT27, IFT38, IFT43, IFT46, IFT52, IFT54, IFT56, IFT57,
IFT70A, IFT70B, IFT74, IFT74-AS1, IFT80, IFT81, IFT88, IFTAP, IGBP1, IGDCC3, IGDCC4, IGF1, IGF1R, IGF2, IGF2BP1, IGF2BP2, IGF2BP2-AS1, IGF2BP3, IGF2R, IGFBP1, IGFBP2, IGFBP3, IGFBP5, IGFBP6, IGFL4,
IGFLR1, IGHMBP2, IGHV1-18, IGHV1-24, IGHV1-3, IGHV1-46, IGHV1-67, IGHV1OR21-1, IGHV3-30-2, IGHV3-35, IGHV3-63, IGHV3-7, IGHV3-72, IGHV3-74, IGHV4-28, IGHV4-30-2, IGHV4-34, IGHV5-78, IGHV7-27, IGHV7-34-1, IGHVIII-47-1, IGKC, IGKJ2, IGKJ3, IGKJ4,
IGKJ5, IGKV1-12, IGKV1-16, IGKV1-27, IGKV1-8, IGKV1D-33, IGKV1D-39, IGKV1D-8, IGKV2-10, IGKV2-18, IGKV2-24, IGKV2-30, IGKV2D-18, IGKV2D-24, IGKV2D-28, IGKV2D-29, IGKV2D-30, IGKV3-15, IGKV3D-11, IGKV3D-7, IGKV4-1, IGKV6-21, IGKV6D-21, IGKV6D-41, IGLC1,
IGLJ5, IGLL5, IGLV1-36, IGLV1-40, IGLV1-41, IGLV1-44, IGLV1-47, IGLV1-51, IGLV11-55, IGLV2-33, IGLV2-8, IGLV3-10, IGLV3-16, IGLV3-19, IGLV3-21, IGLV3-22, IGLV3-25, IGLV3-27, IGLV3-32, IGLV3-9, IGLV4-60, IGLV4-69, IGLV5-37, IGLV5-45, IGLV5-48,
IGLV6-57, IGLV7-43, IGLV7-46, IGLV9-49, IGLVI-68, IGLVI-70, IGSF1, IGSF11, IGSF21, IGSF22, IGSF23, IGSF6, IGSF8, IGSF9, IK, IKBIP, IKBKB, IKBKB-DT, IKBKE, IKBKG, IKZF1, IKZF2, IKZF3, IKZF4, IKZF5,
IL10RA, IL10RB, IL11RA, IL12A, IL12A-AS1, IL12B, IL12RB1, IL12RB2, IL13RA1, IL15RA, IL16, IL17C, IL17D, IL17RA, IL17RD, IL18BP, IL18R1, IL19, IL1R2, IL1RAP, IL1RAPL2, IL1RN, IL20, IL20RA, IL21R,
IL22RA1, IL23A, IL2RA, IL2RB, IL2RG, IL32, IL34, IL40, IL4I1, IL4R, IL5, IL5RA, IL6, IL6-AS1, IL6R, IL6R-AS1, IL6ST, IL6ST-DT, IL7, IL7R, ILDR1, ILDR2, ILF2, ILF3, ILF3-DT,
ILK, ILKAP, ILRUN, ILRUN-AS1, IMMP1L, IMMP2L, IMMT, IMP3, IMPA1, IMPA2, IMPACT, IMPDH1, IMPDH2, IMPG1, INAFM1, INAFM2, INAVA, INCA1, INCENP, INF2, ING1, ING2, ING2-DT, ING3, ING4,
ING5, INHA, INHBA, INHBE, INIP, INKA1, INKA2, INKA2-AS1, INMT, INO80, INO80B, INO80B-WBP1, INO80C, INO80D, INO80E, INPP1, INPP4A, INPP4B, INPP5A, INPP5B, INPP5D, INPP5E, INPP5F, INPP5K, INPPL1,
INSIG1, INSIG1-DT, INSIG2, INSL6, INSM1, INSR, INSYN2A, INSYN2B, INTS1, INTS10, INTS12, INTS13, INTS14, INTS15, INTS2, INTS3, INTS4, INTS5, INTS6, INTS6-AS1, INTS6L, INTS6L-AS1, INTS7, INTS8, INTS9,
INTU, INVS, IP6K1, IP6K2, IPCEF1, IPMK, IPO11, IPO13, IPO4, IPO5, IPO7, IPO8, IPO9, IPO9-AS1, IPPK, IQANK1, IQCB1, IQCC, IQCE, IQCH, IQCH-AS1, IQCK, IQGAP1, IQGAP2, IQGAP3,
IQSEC1, IQSEC3P2, IQUB, IRAG1-AS1, IRAG2, IRAK1, IRAK1BP1, IRAK2, IRAK4, IREB2, IRF1, IRF2, IRF2-DT, IRF2BP1, IRF2BP2, IRF2BPL, IRF3, IRF4, IRF5, IRF6, IRF7, IRF8, IRF9, IRGQ, IRS1,
IRS2, IRX3, IRX4, ISCA1, ISCA2, ISCU, ISG15, ISG20, ISG20L2, ISL1, ISL1-DT, ISL2, ISLR2, ISM1, ISM2, ISOC1, ISOC2, IST1, ISX, ISY1, ISY1-RAB43, ITCH, ITFG1, ITFG2, ITFG2-AS1,
ITGA1, ITGA10, ITGA11, ITGA3, ITGA4, ITGA5, ITGA6, ITGA7, ITGA8, ITGA9, ITGAD, ITGAE, ITGAL, ITGAM, ITGAV, ITGB1, ITGB1-DT, ITGB1BP1, ITGB2, ITGB2-AS1, ITGB3, ITGB3BP, ITGB4, ITGB5, ITGB7,
ITGB8, ITIH1, ITIH2, ITIH3, ITIH4, ITK, ITLN2, ITM2A, ITM2C, ITPA, ITPK1, ITPKA, ITPKB, ITPKB-IT1, ITPKC, ITPR1, ITPR1-DT, ITPR2, ITPR3, ITPRID1, ITPRID2, ITPRIP, ITPRIPL1, ITPRIPL2, ITSN1,
ITSN2, IVD, IVNS1ABP, IWS1, IZUMO4, JADE1, JADE2, JADE3, JAG1, JAG2, JAGN1, JAK1, JAK2, JAK3, JAKMIP1, JAKMIP2-AS1, JAM2, JAM3, JAML, JARID2, JARID2-AS1, JAZF1, JCAD, JCHAIN, JDP2,
JKAMP, JMJD1C, JMJD1C-AS1, JMJD4, JMJD6, JMJD7, JMJD7-PLA2G4B, JMJD8, JMY, JOSD1, JOSD2, JPH2, JPH4, JPT1, JPT2, JPX, JRK, JRKL, JSRP1, JTB, JTB-DT, JUN, JUNB, JUND, JUP,
KALRN, KANK1, KANK1-AS1, KANK2, KANK3, KANK4, KANSL1, KANSL1-AS1, KANSL1L, KANSL2, KANSL3, KANTR, KARS1, KASH5, KAT14, KAT2A, KAT5, KAT6A, KAT6B, KAT7, KAT8, KATNA1, KATNAL1, KATNAL2, KATNB1,
KATNBL1, KATNIP, KAZALD1, KAZALD1-DT, KAZN, KBTBD11, KBTBD11-AS1, KBTBD2, KBTBD3, KBTBD4, KBTBD6, KBTBD6-DT, KBTBD7, KBTBD8, KCMF1, KCNA2, KCNA3, KCNA4, KCNAB1, KCNAB2, KCNAB3, KCNB1, KCNC1, KCNC2, KCNC3,
KCNC4, KCNC4-DT, KCND2, KCND3-IT1, KCNF1, KCNH1, KCNH2, KCNH3, KCNH4, KCNH6, KCNH8, KCNIP1, KCNIP1-AS1, KCNIP1-OT1, KCNIP2, KCNIP2-AS1, KCNIP3, KCNJ11, KCNJ12, KCNJ16, KCNJ2, KCNJ3, KCNJ4, KCNJ5-AS1, KCNJ6,
KCNJ8, KCNK1, KCNK10, KCNK12, KCNK18, KCNK4, KCNK5, KCNK7, KCNMB2, KCNMB3, KCNMB4, KCNN1, KCNN3, KCNN4, KCNQ1-AS1, KCNQ1OT1, KCNQ2, KCNS3, KCNT1, KCNV1, KCP, KCTD1, KCTD10, KCTD11, KCTD12,
KCTD13, KCTD14, KCTD15, KCTD16, KCTD17, KCTD18, KCTD19, KCTD2, KCTD20, KCTD21, KCTD21-AS1, KCTD3, KCTD4, KCTD5, KCTD6, KCTD7, KCTD8, KCTD9, KDELR1, KDELR2, KDF1, KDM1A, KDM1B, KDM2A, KDM2B,
KDM3A, KDM3B, KDM4A, KDM4B, KDM4C, KDM4D, KDM5A, KDM5B, KDM5C, KDM5D, KDM6A, KDM6B, KDM7A, KDM7A-DT, KDM8, KDSR, KEAP1, KGD4, KHDC1, KHDC1-AS1, KHDC4, KHDRBS1, KHDRBS2, KHDRBS3, KHK,
KHNYN, KHSRP, KIAA0232, KIAA0319, KIAA0319L, KIAA0408, KIAA0513, KIAA0586, KIAA0753, KIAA0825, KIAA1143, KIAA1191, KIAA1191P1, KIAA1217, KIAA1328, KIAA1586, KIAA1614, KIAA1671, KIAA1958, KIAA2012-AS1, KIAA2013, KICS2, KIDINS220, KIF11, KIF12,
KIF13A, KIF13B, KIF14, KIF15, KIF16B, KIF17, KIF18A, KIF18B, KIF1A, KIF1B, KIF1C, KIF20A, KIF20B, KIF21A, KIF22, KIF23, KIF25, KIF26A, KIF26B-AS1, KIF27, KIF2A, KIF2C, KIF3A, KIF3B, KIF3C,
KIF4B, KIF5A, KIF5B, KIF5C, KIF6, KIF7, KIF9, KIFAP3, KIFBP, KIFC1, KIFC2, KIFC3, KILH, KIN, KIRREL3, KIRREL3-AS3, KIT, KITLG, KIZ, KLB, KLC1, KLC2, KLC4, KLF10, KLF11,
KLF13, KLF15, KLF16, KLF17, KLF2, KLF2-DT, KLF2P2, KLF5, KLF6, KLF7, KLHDC1, KLHDC10, KLHDC2, KLHDC3, KLHDC4, KLHDC7A, KLHDC8A, KLHDC8B, KLHDC9, KLHL10, KLHL11, KLHL12, KLHL13, KLHL14, KLHL17,
KLHL18, KLHL2, KLHL20, KLHL21, KLHL22, KLHL24, KLHL25, KLHL26, KLHL27, KLHL28, KLHL3, KLHL32, KLHL36, KLHL38, KLHL4, KLHL42, KLHL5, KLHL6, KLHL6-AS1, KLHL7, KLHL8, KLHL9, KLK1, KLK10, KLK2,
KLK5, KLKB1, KLLN, KLRC2, KLRC3, KLRG1, KLRK1, KMO, KMT2A, KMT2B, KMT2C, KMT2D, KMT2E, KMT5A, KMT5B, KMT5C, KNG1, KNL1, KNOP1, KNSTRN, KNTC1, KPNA1, KPNA2, KPNA3, KPNA4,
KPNA5, KPNA6, KPNA7, KPNB1, KPNB1-DT, KPTN, KRABD2, KRABD3, KRABD4, KRAS, KRCC1, KREMEN1, KRI1, KRIT1, KRR1, KRT13, KRT15, KRT18P35, KRT18P37, KRT2, KRT23, KRT38, KRT42P, KRT7, KRT7-AS,
KRT72, KRT73-AS1, KRT79, KRT8, KRT80, KRT83, KRT85, KRT86, KRT8P12, KRT8P20, KRTAP10-5, KRTAP10-7, KRTAP12-3, KRTAP13-2, KRTAP19-2, KRTAP20-4, KRTAP3-1, KRTAP5-14P, KRTAP5-5, KRTAP5-7, KRTAP5-AS1, KRTCAP2, KRTCAP3, KRTDAP, KSR1,
KTI12, KTN1, KTN1-AS1, KXD1, KYAT1, KYAT3, KYNU, L2HGDH, L3HYPDH, L3MBTL1, L3MBTL2, L3MBTL3, LACC1, LACTB, LACTB2, LACTB2-AS1, LAD1, LAG3, LAGE3, LAIR1, LAMA2, LAMA3, LAMA4, LAMA5, LAMB1,
LAMB2, LAMC1, LAMC2, LAMP1, LAMP3, LAMTOR1, LAMTOR2, LAMTOR3, LAMTOR4, LAMTOR5, LAMTOR5-AS1, LANCL1, LANCL2, LAP3, LAPTM4A, LAPTM4B, LAPTM5, LARGE-AS1, LARGE1, LARGE1-AS1, LARGE2, LARP1, LARP1B, LARP1BP2, LARP4,
LARP4B, LARP7, LARS1, LARS2, LAS1L, LASP1, LAT, LAT2, LATS1, LATS2, LAX1, LBH, LBHD1, LBR, LBX1, LBX2, LBX2-AS1, LCA5, LCA5L, LCAT, LCDR, LCE3A, LCE4A, LCEP4, LCK,
LCMT1, LCMT1-AS1, LCMT2, LCN12, LCN15, LCN8, LCNL1, LCOR, LCORL, LCP1, LCP2, LCT, LCT-AS1, LCTL, LDAF1, LDAH, LDB1, LDB2, LDC1P, LDHA, LDHB, LDLR, LDLRAD4, LDLRAP1, LEAP2,
LECT2, LEF1, LEF1-AS1, LEFTY1, LEKR1, LEMD2, LEMD3, LENG1, LENG8, LENG8-AS1, LENG9, LEO1, LEPR, LEPROT, LEPROTL1, LETM1, LETM2, LETMD1, LFNG, LGALS2, LGALS3BP, LGALS4, LGALS8, LGALS8-AS1, LGALS9,
LGALSL, LGI1, LGI3, LGI4, LGMN, LGR4, LGR5, LGR6, LHB, LHFPL1, LHFPL3-AS1, LHFPL4, LHFPL5, LHFPL6, LHPP, LHX3, LHX4, LHX6, LHX8, LHX9, LIAS, LIAT1, LIF-AS1, LIF-AS2, LIG1,
LIG3, LIG4, LILRA1, LILRA4, LILRA5, LILRB1, LILRB3, LILRB4, LIM2, LIMA1, LIMCH1, LIMD1, LIMD2, LIMK1, LIMK2, LIMS1, LIN28B, LIN37, LIN52, LIN54, LIN7A, LIN7B, LIN9, LINC-PINT, LINC00052,
LINC00106, LINC00112, LINC00113, LINC00114, LINC00161, LINC00173, LINC00184, LINC00216, LINC00229, LINC00240, LINC00242, LINC00261, LINC00303, LINC00310, LINC00327, LINC00339, LINC00365, LINC00426, LINC00463, LINC00466, LINC00467, LINC00471, LINC00479, LINC00486, LINC00494,
LINC00513, LINC00528, LINC00533, LINC00574, LINC00589, LINC00607, LINC00609, LINC00620, LINC00629, LINC00635, LINC00641, LINC00652, LINC00662, LINC00664, LINC00667, LINC00680, LINC00682, LINC00703, LINC00850, LINC00852, LINC00853, LINC00857, LINC00862, LINC00863, LINC00869,
LINC00877, LINC00881, LINC00885, LINC00886, LINC00896, LINC00907, LINC00910, LINC00921, LINC00926, LINC00933, LINC00937, LINC00940, LINC00957, LINC00964, LINC00968, LINC00971, LINC01003, LINC01010, LINC01011, LINC01012, LINC01013, LINC01031, LINC01038, LINC01074, LINC01089,
LINC01091, LINC01095, LINC01101, LINC01102, LINC01116, LINC01124, LINC01126, LINC01128, LINC01132, LINC01133, LINC01134, LINC01140, LINC01144, LINC01145, LINC01149, LINC01152, LINC01153, LINC01159, LINC01176, LINC01205, LINC01210, LINC01215, LINC01224, LINC01227, LINC01235,
LINC01251, LINC01252, LINC01260, LINC01270, LINC01273, LINC01275, LINC01276, LINC01278, LINC01280, LINC01285, LINC01291, LINC01293, LINC01298, LINC01305, LINC01322, LINC01336, LINC01339, LINC01342, LINC01347, LINC01348, LINC01353, LINC01356, LINC01359, LINC01366, LINC01391,
LINC01399, LINC01409, LINC01410, LINC01426, LINC01431, LINC01433, LINC01436, LINC01447, LINC01451, LINC01460, LINC01465, LINC01470, LINC01480, LINC01483, LINC01484, LINC01485, LINC01503, LINC01504, LINC01506, LINC01508, LINC01511, LINC01526, LINC01547, LINC01549, LINC01550,
LINC01558, LINC01559, LINC01562, LINC01569, LINC01572, LINC01585, LINC01586, LINC01600, LINC01607, LINC01609, LINC01619, LINC01623, LINC01635, LINC01637, LINC01664, LINC01679, LINC01686, LINC01690, LINC01703, LINC01730, LINC01737, LINC01762, LINC01767, LINC01770, LINC01775,
LINC01779, LINC01780, LINC01781, LINC01800, LINC01805, LINC01806, LINC01820, LINC01825, LINC01829, LINC01833, LINC01843, LINC01844, LINC01849, LINC01852, LINC01864, LINC01873, LINC01876, LINC01888, LINC01890, LINC01891, LINC01895, LINC01902, LINC01909, LINC01919, LINC01923,
LINC01962, LINC01970, LINC01972, LINC01978, LINC01980, LINC01990, LINC02014, LINC02015, LINC02018, LINC02022, LINC02028, LINC02029, LINC02033, LINC02035, LINC02037, LINC02052, LINC02055, LINC02068, LINC02090, LINC02093, LINC02097, LINC02098, LINC02099, LINC02118, LINC02150,
LINC02166, LINC02168, LINC02175, LINC02193, LINC02202, LINC02210, LINC02210-CRHR1, LINC02218, LINC02219, LINC02226, LINC02227, LINC02235, LINC02236, LINC02243, LINC02251, LINC02259, LINC02264, LINC02265, LINC02268, LINC02275, LINC02280, LINC02285, LINC02288, LINC02312, LINC02321,
LINC02323, LINC02324, LINC02331, LINC02343, LINC02348, LINC02352, LINC02356, LINC02361, LINC02363, LINC02366, LINC02371, LINC02372, LINC02387, LINC02391, LINC02403, LINC02404, LINC02410, LINC02418, LINC02432, LINC02443, LINC02453, LINC02454, LINC02458, LINC02480, LINC02481,
LINC02482, LINC02499, LINC02522, LINC02525, LINC02526, LINC02532, LINC02535, LINC02542, LINC02550, LINC02552, LINC02569, LINC02576, LINC02579, LINC02582, LINC02593, LINC02609, LINC02611, LINC02614, LINC02615, LINC02624, LINC02641, LINC02642, LINC02644, LINC02684, LINC02709,
LINC02716, LINC02722, LINC02724, LINC02731, LINC02733, LINC02739, LINC02744, LINC02747, LINC02756, LINC02762, LINC02764, LINC02777, LINC02791, LINC02803, LINC02809, LINC02823, LINC02828, LINC02831, LINC02837, LINC02844, LINC02846, LINC02851, LINC02863, LINC02870, LINC02875,
LINC02880, LINC02889, LINC02898, LINC02901, LINC02909, LINC02920, LINC02944, LINC02950, LINC02958, LINC02963, LINC02965, LINC02980, LINC02981, LINC02983, LINC02985, LINC02987, LINC02991, LINC03007, LINC03008, LINC03009, LINC03011, LINC03013, LINC03014, LINC03015, LINC03021,
LINC03033, LINC03034, LINC03040, LINC03050, LINC03051, LINC03062, LINC03064, LINC03065, LINC03100, LINC03122, LINC03143, LINC03146, LINC03224, LINC03235, LINGO1, LINGO1-AS1, LINGO1-AS2, LINS1, LIPA, LIPC, LIPC-AS1, LIPE, LIPG, LIPH, LIPM,
LIPT1, LIPT2, LIPT2-AS1, LITAF, LITAFD, LITATS1, LIX1, LIX1L, LIX1L-AS1, LLGL1, LLGL2, LLPH, LLPH-DT, LMAN1, LMAN1L, LMAN2, LMAN2L, LMBR1, LMBR1L, LMBRD1, LMBRD2, LMCD1, LMF1, LMF2, LMLN,
LMNA, LMNB1, LMNB1-DT, LMNB2, LMNTD1, LMNTD2, LMO1, LMO2, LMO4, LMO7, LMOD1, LMTK2, LMX1B, LMX1B-DT, LNC-LBCS, LNCATV, LNCMB1, LNCOC1, LNCTAM34A, LNP1, LNPEP, LNPK, LNX1, LNX1-AS2, LNX2,
LOC100128293, LOC100128362, LOC100128770, LOC100130357, LOC100130602, LOC100130612, LOC100131496, LOC100132857, LOC100288637, LOC100289230, LOC100419318, LOC100420020, LOC100420116, LOC100420403, LOC100421116, LOC100421468, LOC100421622, LOC100422188, LOC100422399, LOC100422687, LOC100505942, LOC100505985, LOC100506235, LOC100506274, LOC100506405,
LOC100506474, LOC100507053, LOC100507250, LOC100507562, LOC100652758, LOC100652967, LOC100996361, LOC100996437, LOC100996660, LOC101060067, LOC101926907, LOC101926948, LOC101927018, LOC101927344, LOC101927377, LOC101927413, LOC101927468, LOC101927572, LOC101927609, LOC101927687, LOC101927702, LOC101927708, LOC101927822, LOC101927839, LOC101927993,
LOC101928053, LOC101928295, LOC101928450, LOC101928525, LOC101928565, LOC101928782, LOC101928796, LOC101928893, LOC101928894, LOC101928965, LOC101929270, LOC101929408, LOC101929488, LOC101929538, LOC101929566, LOC101929609, LOC101929657, LOC101929698, LOC102546299, LOC102606466, LOC102723324, LOC102723413, LOC102723690, LOC102723831, LOC102723834,
LOC102723971, LOC102724087, LOC102724159, LOC102724323, LOC102724877, LOC105369147, LOC105369167, LOC105369187, LOC105369306, LOC105369329, LOC105369728, LOC105369885, LOC105370061, LOC105370103, LOC105370409, LOC105370460, LOC105370489, LOC105370532, LOC105370586, LOC105370777, LOC105370792, LOC105370906, LOC105370947, LOC105370969, LOC105371062,
LOC105371083, LOC105371240, LOC105371430, LOC105371574, LOC105371734, LOC105371773, LOC105371789, LOC105371899, LOC105371956, LOC105372058, LOC105372068, LOC105372165, LOC105372244, LOC105372295, LOC105372430, LOC105372435, LOC105372480, LOC105372990, LOC105373888, LOC105374235, LOC105374308, LOC105374428, LOC105374971, LOC105375743, LOC105375759,
LOC105375781, LOC105375903, LOC105375924, LOC105376060, LOC105376314, LOC105376412, LOC105376805, LOC105376892, LOC105376944, LOC105377134, LOC105377261, LOC105377329, LOC105378933, LOC107984010, LOC107984643, LOC107984851, LOC107984948, LOC107985101, LOC107985688, LOC107985789, LOC107985792, LOC107986277, LOC107986749, LOC107986837, LOC112268136,
LOC115308161, LOC122526780, LOC124900183, LOC124900192, LOC124900193, LOC124900207, LOC124900217, LOC124900219, LOC124900275, LOC124900296, LOC124900311, LOC124900314, LOC124900316, LOC124900322, LOC124900332, LOC124900339, LOC124900372, LOC124900380, LOC124900383, LOC124900398, LOC124900399, LOC124900400, LOC124900406, LOC124900430, LOC124900433,
LOC124900434, LOC124900436, LOC124900447, LOC124900448, LOC124900473, LOC124900476, LOC124900540, LOC124900555, LOC124900558, LOC124900559, LOC124900560, LOC124900561, LOC124900562, LOC124900637, LOC124900775, LOC124900824, LOC124900886, LOC124901037, LOC124901355, LOC124901405, LOC124901449, LOC124901582, LOC124901619, LOC124901861, LOC124902062,
LOC124902108, LOC124902280, LOC124902453, LOC124902479, LOC124902629, LOC124902769, LOC124902825, LOC124902860, LOC124902888, LOC124902923, LOC124903031, LOC124903099, LOC124903372, LOC124903387, LOC124903436, LOC124903567, LOC124903629, LOC124903667, LOC124903670, LOC124903931, LOC124903956, LOC124904048, LOC124904114, LOC124904153, LOC124904154,
LOC124904242, LOC124904332, LOC124904411, LOC124904478, LOC124904522, LOC124904613, LOC124904686, LOC124904695, LOC124904721, LOC124904769, LOC124904795, LOC124904812, LOC124904890, LOC124904917, LOC124904974, LOC124905013, LOC124905119, LOC124905134, LOC124905170, LOC124905258, LOC124905270, LOC124905716, LOC124906194, LOC124906209, LOC124906380,
LOC124906382, LOC124906712, LOC124906892, LOC124907725, LOC124907890, LOC127814295, LOC133332, LOC283683, LOC284788, LOC388282, LOC389602, LOC400622, LOC401957, LOC645967, LOC646012, LOC646548, LOC729532, LOC729732, LOC729998, LOC730098, LOC730668, LOC93463, LOH12CR2, LONP1, LONP2,
LONRF1, LONRF3, LOX, LOXHD1, LOXL1, LOXL1-AS1, LOXL2, LOXL3, LOXL4, LPAR1, LPAR2, LPAR5, LPAR6, LPCAT1, LPCAT3, LPCAT4, LPGAT1, LPGAT1-AS1, LPIN1, LPIN2, LPIN3, LPP, LPP-AS2, LPXN, LRAT,
LRATD1, LRATD2, LRBA, LRCH1, LRCH3, LRCH4, LRFN2, LRFN4, LRGUK, LRIF1, LRIG1, LRIG2, LRIG2-DT, LRIG3, LRIG3-DT, LRMDA, LRP1, LRP10, LRP11, LRP11-AS1, LRP12, LRP2, LRP2BP, LRP3, LRP4,
LRP4-AS1, LRP5L, LRP6, LRP8, LRPAP1, LRPPRC, LRR1, LRRC1, LRRC14, LRRC14B, LRRC17, LRRC2, LRRC20, LRRC23, LRRC25, LRRC27, LRRC28, LRRC3-DT, LRRC32, LRRC34, LRRC36, LRRC37A11P, LRRC37A14P, LRRC37A17P, LRRC37A3,
LRRC37A5P, LRRC37A6P, LRRC37B, LRRC4, LRRC40, LRRC41, LRRC42, LRRC45, LRRC46, LRRC47, LRRC49, LRRC4C, LRRC51, LRRC52-AS1, LRRC56, LRRC57, LRRC58, LRRC59, LRRC61, LRRC63, LRRC70, LRRC71, LRRC73, LRRC74B, LRRC75A,
LRRC75B, LRRC78P, LRRC8A, LRRC8B, LRRC8C, LRRC8C-DT, LRRC8D, LRRC8E, LRRC9, LRRCC1, LRRD1, LRRFIP1, LRRFIP2, LRRIQ3, LRRK2, LRRN1, LRRN3, LRRTM2, LRRTM3, LRRTM4, LRSAM1, LRWD1, LSAMP, LSG1, LSM1,
LSM10, LSM11, LSM12, LSM14A, LSM14B, LSM2, LSM3, LSM4, LSM5, LSM6, LSM7, LSM8, LSMEM1, LSP1, LSR, LSS, LST1, LTA4H, LTAP1, LTB, LTB4R, LTB4R2, LTBP1, LTBP2, LTBP3,
LTBP4, LTBR, LTC4S, LTF, LTK, LTN1, LTO1, LTV1, LUC7L, LUC7L2, LUC7L3, LURAP1, LURAP1L, LURAP1L-AS1, LUZP1, LUZP6, LXN, LY6E, LY6G5B, LY6G5C, LY6K, LY6S-AS1, LY75, LY75-CD302, LY86,
LY86-AS1, LY9, LYAR, LYL1, LYN, LYNX1, LYPD5, LYPD6, LYPD6B, LYPLA1, LYPLA2, LYPLAL1, LYPLAL1-DT, LYRM1, LYRM2, LYRM4, LYRM7, LYRM9, LYSET, LYSMD1, LYSMD2, LYSMD3, LYSMD4, LYST, LYZ,
LZIC, LZTFL1, LZTR1, LZTS1, LZTS2, LZTS3, M1AP, M6PR, MAB21L1, MAB21L3, MACC1, MACC1-OT1, MACF1, MACIR, MACO1, MACROD1, MACROD2, MACROH2A1, MACROH2A2, MAD1L1, MAD2L1, MAD2L1BP, MAD2L2, MADCAM1, MADD,
MADD-AS1, MAEA, MAEL, MAF, MAF1, MAFA, MAFB, MAFF, MAFG, MAFK, MAG, MAGEC3, MAGED1, MAGED2, MAGEF1, MAGEH1, MAGI1, MAGI1-IT1, MAGI2, MAGI2-AS3, MAGI3, MAGIX, MAGOH, MAGOH-DT, MAGOHB
